# short stature due to isolated growth hormone deficiency with X-linked hypogammaglobulinemia

Organism: Homo sapiens
Source: GenCC gene-disease validity submissions

Genes (2):
- BTK (Bruton tyrosine kinase): supportive (x-linked, Orphanet) PMID:8013627 PMID:9554752
- ELF4 (E74 like ETS transcription factor 4): supportive (x-linked, Orphanet) PMID:18180883

Identifier: MONDO:0018967
